Organism: Homo sapiens
Source: GeneSigDB
Tissue: Uterine
Study organism: Human
Platform: affy_U133A
Source paper: PMID 15940248, Table31

Genes (70):
- ABCA8 (ATP binding cassette subfamily A member 8)
- ABLIM1 (actin binding LIM protein 1)
- ACKR3 (atypical chemokine receptor 3)
- ADD3 (adducin 3)
- ADH1B (alcohol dehydrogenase 1B (class I), beta polypeptide)
- ADIRF (adipogenesis regulatory factor)
- AL109749.1
- APOL3 (apolipoprotein L3)
- ATF3 (activating transcription factor 3)
- BCL6 (BCL6 transcription repressor)
- BIRC3 (baculoviral IAP repeat containing 3)
- C1R (complement C1r)
- C1S (complement C1s)
- CBX7 (chromobox 7)
- CITED2 (Cbp/p300 interacting transactivator with ED-rich tail 2)
- CXADR (CXADR cell adhesion molecule)
- DAPK1 (death associated protein kinase 1)
- EFHD1 (EF-hand domain family member D1)
- EGR1 (early growth response 1)
- ERAP1 (endoplasmic reticulum aminopeptidase 1)
- ETS2 (ETS proto-oncogene 2, transcription factor)
- EZR (ezrin)
- GADD45B (growth arrest and DNA damage inducible beta)
- GATA2 (GATA binding protein 2)
- GIMAP6 (GTPase, IMAP family member 6)
- GSAP (gamma-secretase activating protein)
- GSDME (gasdermin E)
- GSTM5 (glutathione S-transferase mu 5)
- HIVEP2 (HIVEP zinc finger 2)
- HOXA5 (homeobox A5)
- HSPA1B (heat shock protein family A (Hsp70) member 1B)
- IER2 (immediate early response 2)
- JUN (Jun proto-oncogene, AP-1 transcription factor subunit)
- KLF2 (KLF transcription factor 2)
- KLF4 (KLF transcription factor 4)
- KLF5 (KLF transcription factor 5)
- KLHL2 (kelch like family member 2)
- LEPR (leptin receptor)
- LTBP1 (latent transforming growth factor beta binding protein 1)
- MAFF (MAF bZIP transcription factor F)
- MAP3K5 (mitogen-activated protein kinase kinase kinase 5)
- MDFIC (MyoD family inhibitor domain containing)
- MOXD1 (monooxygenase DBH like 1)
- MS4A4A (membrane spanning 4-domains A4A)
- MSX1 (msh homeobox 1)
- NAMPT (nicotinamide phosphoribosyltransferase)
- NAMPTP1 (nicotinamide phosphoribosyltransferase pseudogene 1)
- NDRG1 (N-myc downstream regulated 1)
- NFIB (nuclear factor I B)
- NR3C1 (nuclear receptor subfamily 3 group C member 1)
- NR4A2 (nuclear receptor subfamily 4 group A member 2)
- ODC1 (ornithine decarboxylase 1)
- PAWR (pro-apoptotic WT1 regulator)
- PDLIM1 (PDZ and LIM domain 1)
- PHYHIP (phytanoyl-CoA 2-hydroxylase interacting protein)
- PLAAT4 (phospholipase A and acyltransferase 4)
- PLCE1 (phospholipase C epsilon 1)
- PTCH1 (patched 1)
- PTGER3 (prostaglandin E receptor 3)
- RARRES2 (retinoic acid receptor responder 2)
- RASA4 (RAS p21 protein activator 4)
- RBP1 (retinol binding protein 1)
- RIPOR2 (RHO family interacting cell polarization regulator 2)
- RTN3 (reticulon 3)
- SMAD7 (SMAD family member 7)
- SOX17 (SRY-box transcription factor 17)
- TFPI (tissue factor pathway inhibitor)
- TNXA (tenascin XA (pseudogene))
- TRIB1 (tribbles pseudokinase 1)
- WFS1 (wolframin ER transmembrane glycoprotein)

Signature: Uterine_Vanharanta05_79genes
Table 3. Genes downregulated in fibroids compared to normal myometrium
